# Christianson syndrome

Organism: Mus musculus
Source: Alliance of Genome Resources disease annotations
Evidence codes: IEA electronic annotation; TAS traceable author statement

A syndromic X-linked intellectual disability characterized by microcephaly, impaired ocular movements, progressive severe global developmental delay, developmental regression, hypotonia, abnormal movements, and early-onset seizures of variable types that has material basis in mutation in hemizygous mutation in the SLC9A6 gene on chromosome Xq26.

Associated genes (1):
- Slc9a6 (solute carrier family 9 (sodium/hydrogen exchanger), member 6): implicated, TAS (Slc9a6<tm1Dgen>) PMID:21964919; TAS (Slc9a6<tm1Dgen>) PMID:26515654; TAS (Slc9a6<tm1Dgen>) PMID:29349289 | implicated via orthology, IEA based on SLC9A6 (Hsa)

Identifier: DOID:0060825
Synonyms: Angelman syndrome-like; Christianson type of X-linked syndromic intellectual developmental disorder; Mental Retardation, Microcephaly, Epilepsy, and Ataxia Syndrome; MRXSCH; syndromic X-linked intellectual developmental disorder, Christianson type; syndromic X-linked mental retardation, Christianson type
Parent terms: is a syndromic X-linked intellectual disability; is a X-linked dominant disease; is a microcephaly; is a ocular motility disease; is a epilepsy; is a Ataxia
